Organism: Saccharomyces cerevisiae
Source: YeastCyc, ConsensusPathDB

Genes (2):
- MET17 (bifunctional cysteine synthase/O-acetylhomoserine aminocarboxypropyltransferase MET17)
- MET2 (homoserine O-acetyltransferase)

Pathway: L-homocysteine biosynthesis
